Organism: Rattus norvegicus
Source: miEAA, GO Annotations indirect mature

microRNAs (3):
rno-miR-221-3p, rno-miR-222-3p, rno-miR-24-3p

microRNA set: regulation of organ growth (GO:0046620)
